Cutis laxa, autosomal recessive
Homo sapiens, DisGeNET, all sources

UMLS: C3665335
Class: Disease or Syndrome

Score below 0.1, mostly text-mined (17):
EFEMP2, PYCR1, FBLN5, ATP6V0A2, LTBP4, ELN, AMD1, AMD1P2, APOC3, ATP6V1A, FGF2, LOX, LOXL1, ALDH18A1, TGFB1, TGFB2, GORAB
